Organism: Homo sapiens
Source: miEAA, miRPathDB GO Biological process mature

microRNAs (67):
hsa-miR-101-3p, hsa-miR-103a-3p, hsa-miR-107, hsa-miR-124-3p, hsa-miR-125b-5p, hsa-miR-1271-5p, hsa-miR-130a-3p, hsa-miR-130b-3p, hsa-miR-132-3p, hsa-miR-138-5p, hsa-miR-140-5p, hsa-miR-145-5p, hsa-miR-152-3p, hsa-miR-153-3p, hsa-miR-15a-5p, hsa-miR-15b-5p, hsa-miR-16-5p, hsa-miR-182-5p, hsa-miR-183-5p, hsa-miR-185-5p, hsa-miR-18a-5p, hsa-miR-195-5p, hsa-miR-199a-5p, hsa-miR-19a-3p, hsa-miR-19b-3p,
hsa-miR-200a-3p, hsa-miR-200c-3p, hsa-miR-206, hsa-miR-21-5p, hsa-miR-212-3p, hsa-miR-218-5p, hsa-miR-221-3p, hsa-miR-222-3p, hsa-miR-26a-5p, hsa-miR-27a-3p, hsa-miR-29a-3p, hsa-miR-29b-3p, hsa-miR-29c-3p, hsa-miR-301b-3p, hsa-miR-30c-5p, hsa-miR-31-5p, hsa-miR-3150a-3p, hsa-miR-3151-5p, hsa-miR-320c, hsa-miR-324-5p, hsa-miR-34a-3p, hsa-miR-34c-3p, hsa-miR-424-5p, hsa-miR-4272, hsa-miR-451a,
hsa-miR-4700-5p, hsa-miR-491-5p, hsa-miR-493-3p, hsa-miR-497-5p, hsa-miR-503-5p, hsa-miR-5692a, hsa-miR-574-3p, hsa-miR-583, hsa-miR-624-3p, hsa-miR-646, hsa-miR-6763-5p, hsa-miR-6825-5p, hsa-miR-6838-5p, hsa-miR-744-5p, hsa-miR-9-5p, hsa-miR-96-5p, hsa-miR-99a-5p

microRNA set: cell-cell signaling by wnt
